Organism: Homo sapiens
Source: miEAA, miRPathDB GO Molecular function mature

microRNAs (5):
- hsa-miR-125a-5p
- hsa-miR-374b-3p
- hsa-miR-34a-5p
- hsa-miR-140-5p
- hsa-miR-155-3p

microRNA set: hydrolase activity acting on carbon-nitrogen (but not peptide) bonds
